GO term: regulation of protein catabolic process
Species: Arabidopsis thaliana
Database: Gene Ontology annotations
Description: Any process that modulates the frequency, rate or extent of the chemical reactions and pathways resulting in the breakdown of a protein by the destruction of the native, active configuration, with or without the hydrolysis of peptide bonds.
Identifier: GO:0042176
Synonyms: regulation of cellular protein breakdown; regulation of cellular protein catabolic process; regulation of cellular protein catabolism; regulation of cellular protein degradation; regulation of protein breakdown; regulation of protein catabolism
Parent terms: is a regulation of catabolic process; is a regulation of protein metabolic process
Regulates: regulates protein catabolic process
Child terms with annotated genes: negative regulation of protein catabolic process (9); positive regulation of protein catabolic process (29); regulation of proteasomal protein catabolic process (25); regulation of protein catabolic process in the vacuole (2); regulation of ubiquitin-dependent protein catabolic process (26)
Aspect: biological process
Evidence codes: IEA electronic annotation; IMP mutant phenotype

Genes annotated directly (1):
- RGA1 (GRAS family transcription factor family protein): acts upstream of or within, IMP PMID:19717618

Genes annotated directly: involved in, IEA (6):
AT2G32730, EMB2719, RPN1A, AT1G75990, AT1G04810, RPN1B

Further genes annotated to more specific terms (45):
- AT3G20450 (B-cell receptor-associated protein 31-like protein)
- CDC20.1 (Transducin family protein / WD-40 repeat family protein)
- AT3G17780 (B-cell receptor-associated-like protein)
- AT5G01960 (RING/U-box superfamily protein)
- AT5G18650 (CHY-type/CTCHY-type/RING-type Zinc finger protein)
- AT5G27945 (Transducin/WD40 repeat-like superfamily protein)
- AT1G60995 (S3 self-incompatibility locus-linked pollen protein)
- AT5G65000 (Nucleotide-sugar transporter family protein)
- AT3G62380 (F-box/associated interaction domain protein)
- CDC20.4 (Transducin family protein / WD-40 repeat family protein)
- AT2G37160 (Transducin/WD40 repeat-like superfamily protein)
- CDC20.3 (cell division cycle 20.2, cofactor of APC complex-like protein)
- AT5G41560 (DET1 complexing ubiquitin ligase)
- AT3G03160 (B-cell receptor-associated-like protein)
- CPR1 (F-box and associated interaction domains-containing protein)
- FZR3 (FIZZY-related 3)
- RKP (uncharacterized protein)
- AtCDC48B (ATPase, AAA-type, CDC48 protein)
- AT1G68660 (Ribosomal protein L12/ ATP-dependent Clp protease adaptor protein ClpS family protein)
- CSN5B (COP9-signalosome 5B)
- ALF4 (aberrant root formation protein)
- AT3G54130 (Josephin family protein)
- UBP6 (ubiquitin-specific protease 6)
- AT5G47420 (Tryptophan RNA-binding attenuator protein-like protein)
- CCS52A2 (cell cycle switch protein 52 A2)
- DET1 (light-mediated development protein 1 / deetiolated1 (DET1))
- AT3G07190 (B-cell receptor-associated protein 31-like protein)
- AT4G17410 (DWNN domain, a CCHC-type zinc finger)
- AT3G27090 (DCD (Development and Cell Death) domain protein)
- AT5G42050 (DCD (Development and Cell Death) domain protein)
- CDC20.5 (cell division cycle 20.2, cofactor of APC complex-like protein)
- GRF6
- AT5G63460 (SAP domain-containing protein)
- CDC20.2 (Transducin family protein / WD-40 repeat family protein)
- AT1G33530 (F-box family protein)
- FZR2 (FIZZY-related 2)
- UBP7 (ubiquitin carboxyl-terminal hydrolase)
- AT3G53970 (proteasome inhibitor-like protein)
- AT3G53390 (Transducin/WD40 repeat-like superfamily protein)
- AT1G55830 (coiled-coil protein)
- SAMBA (valine-tRNA ligase)
- AT5G48660 (B-cell receptor-associated protein 31-like protein)
- AT3G07090 (PPPDE putative thiol peptidase family protein)
- AT4G17420 (Tryptophan RNA-binding attenuator protein-like protein)
- AT5G17190 (B-cell receptor-associated-like protein)
